actin-mediated cell contraction
Homo sapiens, Harmonizome dataset GO Biological Process Annotations 2025

The actin filament-based process in which cytoplasmic actin filaments slide past one another resulting in contraction of all or part of the cell body. (Gene Ontology, GO_0070252)

Link: http://amigo.geneontology.org/amigo/term/GO:0070252
Set type: biological process
Association: gene-biological process associations from curated gene annotations
Measurement: association by literature curation

Genes (13):
- LUZP1 (leucine zipper protein 1)
- CAMK2D (calcium/calmodulin dependent protein kinase II delta)
- KCNE1 (potassium voltage-gated channel subfamily E regulatory subunit 1)
- EPDR1 (ependymin related 1)
- GSN (gelsolin)
- ACTC1 (actin alpha cardiac muscle 1)
- CCDC88C (coiled-coil and HOOK domain protein 88C)
- PDPN (podoplanin)
- KCNQ1 (potassium voltage-gated channel subfamily Q member 1)
- PARVA (parvin alpha)
- PIK3CA (phosphatidylinositol-4,5-bisphosphate 3-kinase catalytic subunit alpha)
- EMP2 (epithelial membrane protein 2)
- MYL11 (myosin light chain 11)
